microRNA set: positive regulation of ubiquitin-dependent endocytosis (GO:2000397)
Species: Homo sapiens
Database: miEAA, GO Annotations indirect mature

microRNAs (22):
hsa-let-7b-5p, hsa-miR-1255a, hsa-miR-1255b-5p, hsa-miR-1273h-3p, hsa-miR-1324, hsa-miR-147a, hsa-miR-219a-1-3p, hsa-miR-3166, hsa-miR-3174, hsa-miR-328-3p, hsa-miR-3691-5p, hsa-miR-376b-5p, hsa-miR-376c-5p, hsa-miR-3911, hsa-miR-4752, hsa-miR-4771, hsa-miR-509-5p, hsa-miR-571, hsa-miR-644a, hsa-miR-6744-5p, hsa-miR-6818-5p, hsa-miR-8056
